Organism: Mus musculus
Source: miEAA, GO Annotations indirect mature

microRNAs (3):
- mmu-miR-15a-5p
- mmu-miR-24-3p
- mmu-let-7b-5p

microRNA set: beta-glucosidase activity (GO:0008422)
